Organism: Bos taurus
Source: Gene Ontology annotations
Aspect: biological process
Evidence codes: ISS sequence or structural similarity

Genes annotated directly (1):
- THAP4 (THAP domain containing 4): involved in, ISS

Further genes annotated to more specific terms (4):
GUCY1B1, A0AAF6YHR7, DPEP1, FOXO1

GO term: cellular response to reactive nitrogen species
Any process that results in a change in state or activity of a cell (in terms of movement, secretion, enzyme production, gene expression, etc.) as a result of a reactive nitrogen species stimulus.
Identifier: GO:1902170
Parent terms: is a cellular response to nitrogen compound
Child terms with annotated genes: cellular response to nitric oxide (4)
